Phenotype: behavioral arrest
Species: Rattus norvegicus
Database: Rat Genome Database, Mammalian Phenotype annotations
Description: locomotor activity is interrupted by sudden periods of no movement
Identifier: MP:0008035
Synonyms: behavioural arrest
Parent terms: is a abnormal locomotor behavior

Genes whose perturbation gives this phenotype (1):
- Hcn1 (hyperpolarization-activated cyclic nucleotide-gated potassium channel 1): PMID:30408474
